Organism: Rattus norvegicus
Source: Rat Genome Database disease ontology annotations
Evidence codes: ISO sequence orthology

Genes annotated directly (1):
- Sptan1 (spectrin, alpha, non-erythrocytic 1): ISO from OMIM; ISO from ClinVar PMID:25741868

Disease: DEVELOPMENTAL DELAY WITH OR WITHOUT EPILEPSY
This disease is a clinically heterogeneous neurodevelopmental disorder characterized by motor delay, speech delay, and variably impaired intellectual development apparent from infancy or early childhood. About half of affected individuals develop various types of seizures that are not as severe as observed in the allelic disorder DEE5 (developmental and epileptic encephalopathy 5). In general, the phenotype is similar to but milder than DEE5.
Identifier: DOID:9007026
Synonyms: DEVEP
Parent terms: is a Neurodevelopmental Disorders
